Organism: Homo sapiens
Source: Harmonizome dataset GO Biological Process Annotations 2023
Set type: biological process
Association: gene-biological process associations from curated gene annotations
Measurement: association by literature curation

Genes (9):
- BMP4 (bone morphogenetic protein 4)
- DDX5 (DEAD-box helicase 5)
- HRAS (HRas proto-oncogene, GTPase)
- NFKB1 (nuclear factor kappa B subunit 1)
- RC3H1 (ring finger and CCCH-type domains 1)
- RC3H2 (ring finger and CCCH-type domains 2)
- RELA (RELA proto-oncogene, NF-kB subunit)
- SMAD3 (SMAD family member 3)
- TGFB1 (transforming growth factor beta 1)

Gene set: regulation of miRNA metabolic process
Any process that modulates the frequency, rate or extent of miRNA metabolic process. (Gene Ontology, GO_2000628)
Link: http://amigo.geneontology.org/amigo/term/GO_2000628
